Organism: Mus musculus
Source: MSigDB 2026.2.Mm, GO molecular function

Members (178):
Ighv1-76, Ighv11-2, H2-Aa, Ighv3-8, Ighv1-31, Ep300, Ighv2-2, Ighv6-7, B2m, Ighv8-13, H2-DMb1, Jchain, Ighv8-8, Ighg2b, Ighd, Ighv1-63, H2-Q7, Ighv2-7, H2-D1, Ighv1-16, Cd1d1, H2-Q6, H2-Q2, Ighv1-78, Ighv1-62-3,
Ighv1-23, Ighv14-1, Ighv16-1, Ighv1-50, Ighv1-53, Ighv1-81, Trav7-6, Ighv4-1, Ighv1-47, Ighv10-3, Ighv2-9, Tspan4, Cd40, Ighv9-3, Ighg2c, Sirpa, Ighv1-58, H2-T23, H2-Q1, Trav7-4, H2-T24, Ighv6-3, Ighv3-4, Trav15-2-dv6-2, Iglc3,
Ighv8-9, Ighv2-6-8, Ighv8-11, H2-T3, Trav14n-3, Ighv1-85, Ighv1-75, H2-Oa, Ighv8-4, Ighv1-61, Iglc2, H2-Q4, Itga4, H2-Ea, Ighm, Ighv5-6, Ighv12-3, Ighv5-16, Ighv1-34, C4b, Ep400, Ighv3-5, Ighv13-2, H2-M10.1, H2-Q10,
Fcnb, Gp2, Plg, Ighv2-4, Tap1, Ighe, Tap2, Ighv1-67, Ighv1-80, Ighv5-12, Ighv1-42, Ighv6-6, Ighv14-4, Ppp2ca, Abo, Ighv1-7, Hnrnpm, Ighv2-5, Ighv1-26, H2-M1, Ighv9-1, Klrd1, Tapbp, Ighv14-2, Ighv1-22,
H2-Eb1, Ighv3-3, Ighv9-2, H2-DMa, Dhcr24, Trav7-1, Ighv5-12-4, Ighv6-5, Ighv1-43, Klrc2, Ighg3, Fcna, Ighv1-56, C3, Ighv8-2, Ighv1-11, H2-Ab1, Trav19, Ighv6-4, Ighv1-82, Ighv8-12, H2-M2, Trav14d-3-dv8, Ighv1-64, Ighg1,
Ighv1-4, Ighv8-6, Ighv1-55, Ighv1-66, Ighv1-77, H2-M11, Ighv5-9, Trav7d-4, Ighv11-1, Ighv1-84, Ppp2r1a, Ighv1-54, Ighv2-9-1, Slc7a9, H2-Eb2, H2-M3, Ighv10-1, Ighv1-24, Trav7n-4, Ighv1-72, Topors, Ighv1-15, Ighv5-4, Ighv2-3, Igll1,
Klrh1, Ighv9-4, Ighv5-17, Ighv14-3, H2-Ob, H2-M9, Lck, Ighv1-5, Trav14-3, Ighv8-5, H2-M10.4, Trav7-5, Trav14-2, Psap, Ighv3-1, Ighv1-12, Trbv1, Iglc1, Spon2, Ighv2-6, C4a, Maml1, Trav14-1, Igha, Ighv3-6,
H2-M10.2, H2-K1, Ighv1-39

Gene set: GOMF_ANTIGEN_BINDING
antigen binding
Exact source: GO:0003823
